Organism: Homo sapiens
Source: Probes & Drugs

Targets (5):
- GPM3: biochemical pActivity 5.94
- HTR2A (5-hydroxytryptamine receptor 2A): biochemical pActivity 5.43
- HRH2 (histamine receptor H2): biochemical pActivity 4.58
- HRH1 (histamine receptor H1): agonist; biochemical pActivity 6.4
- ADRA1D (adrenoceptor alpha 1D): biochemical pActivity 5.11

Compound: dimethylhistaprodifen
